Organism: Homo sapiens
Source: miEAA, miRTarBase mature

microRNAs (2):
hsa-miR-204-5p, hsa-miR-211-5p

microRNA set: MX1
